Organism: Homo sapiens
Source: Rat Genome Database disease ontology annotations
Evidence codes: IAGP association of genotype and phenotype

Genes annotated directly (2):
- VPS13C (vacuolar protein sorting 13 homolog C): IAGP from ClinVar; IAGP from OMIM; IAGP from ClinVar PMID:25741868; 2 more
- VWA8 (von Willebrand factor A domain containing 8): IAGP from ClinVar PMID:25741868

Disease: Parkinson's disease 23
An early-onset Parkinson disease that has material basis in homozygous or compound heterozygous mutation in the VPS13C gene on chromosome 15q22.
Identifier: DOID:0060896
Synonyms: autosomal recessive early-onset Parkinson's disease 23; autosomal recessive early-onset Parkinson disease 23; PARK23; VPS13C-related condition
Parent terms: is a autosomal recessive disease; is a early-onset Parkinson's disease
